microRNA set: GO0010575 positive regulation vascular endothelial growth factor production
Species: Homo sapiens
Database: miEAA, miRWalk GO mature

microRNAs (57):
hsa-let-7a-5p, hsa-let-7b-5p, hsa-let-7c-5p, hsa-let-7d-5p, hsa-miR-1-3p, hsa-miR-100-5p, hsa-miR-101-3p, hsa-miR-106b-3p, hsa-miR-107, hsa-miR-10a-5p, hsa-miR-122-5p, hsa-miR-124-3p, hsa-mir-1258, hsa-miR-1258, hsa-miR-128-3p, hsa-miR-132-3p, hsa-miR-137-3p, hsa-miR-138-5p, hsa-miR-143-3p, hsa-miR-16-5p, hsa-miR-17-5p, hsa-miR-181a-5p, hsa-miR-18a-5p, hsa-miR-1908-5p, hsa-miR-191-5p,
hsa-miR-192-5p, hsa-miR-193b-3p, hsa-miR-199b-5p, hsa-miR-200b-3p, hsa-miR-204-5p, hsa-miR-20a-5p, hsa-miR-20b-5p, hsa-miR-21-5p, hsa-miR-215-5p, hsa-miR-24-3p, hsa-miR-26b-5p, hsa-miR-27b-3p, hsa-miR-296-3p, hsa-miR-320a-3p, hsa-miR-324-5p, hsa-miR-331-3p, hsa-miR-335-5p, hsa-miR-33a-5p, hsa-miR-34a-5p, hsa-miR-3934-5p, hsa-miR-424-5p, hsa-miR-516a-3p, hsa-miR-516a-5p, hsa-miR-519c-3p, hsa-miR-590-3p,
hsa-miR-615-3p, hsa-miR-633, hsa-miR-652-3p, hsa-miR-744-5p, hsa-miR-877-3p, hsa-miR-98-5p, hsa-miR-99a-5p
